Organism: Schizosaccharomyces pombe
Source: PomBase single-locus phenotype annotations

Genes whose perturbation gives this phenotype (1):
- mst2 (histone acetyltransferase Mst2): mst2delta (deletion, Western blot assay) PMID:31260531

Phenotype: decreased histone H3-K14 acetylation at protein coding gene during vegetative growth
A cellular process phenotype observed in the vegetative growth phase of the life cycle in which acetylation of lysine at position 14 of histone H3 in regions containing protein-coding genes occurs to a lower extent than normal.
Identifier: FYPO:0007222
Synonyms: decreased histone H3-K14 acetylation at protein-coding gene during vegetative growth; decreased histone H3K14 acetylation at protein coding gene during vegetative growth; reduced histone H3-K14 acetylation at protein coding gene during vegetative growth
Parent terms: is a decreased histone H3-K14 acetylation during vegetative growth
